hsa-miR-505
Homo sapiens, Harmonizome dataset TargetScan Predicted Nonconserved microRNA Targets

microRNA 505. microRNAs (miRNAs) are short (20-24 nt) non-coding RNAs that are involved in post-transcriptional regulation of gene expression in multicellular organisms by affecting both the stability and translation of mRNAs. miRNAs are transcribed by RNA polymerase II as part of capped and polyadenylated primary transcripts (pri-miRNAs) that can be either protein-coding or non-coding. The primary transcript is cleaved by the Drosha ribonuclease III enzyme to produce an approximately 70-nt stem-loop precursor miRNA (pre-miRNA), which is further cleaved by the cytoplasmic Dicer ribonuclease to generate the mature miRNA and antisense miRNA star (miRNA*) products. The mature miRNA is incorporated into a RNA-induced silencing complex (RISC), which recognizes target mRNAs through imperfect base pairing with the miRNA and most commonly results in translational inhibition or destabilization of the target mRNA. The RefSeq represents the predicted microRNA stem-loop. [provided by RefSeq, Sep 2009] (NCBI Entrez Gene Database, 574508)

Link: http://www.targetscan.org/cgi-bin/targetscan/vert_70/targetscan.cgi?mirg=hsa-miR-505
Set type: microRNA
Association: target gene-microRNA associations predicted using nonconserved miRNA seed sequences
Measurement: association by computational motif search

Genes (209):
ICA1L, SULT1E1, PIGW, SAV1, TIMM10, TPM1, METTL4, GEMIN8, GTF2E1, LRRCC1, ESYT2, SAXO6, MYBL1, PIGY, EIF3A, MID1, GPR75, SLC25A31, VPS41, C5orf63, IFNG, ZNF675, ZNF772, SYAP1, BTLA,
WDR35, PRR23C, ZNF197, UTY, CFAP44, PEX3, GPLD1, ZNF133, USP30, UBLCP1, CCR6, PNMA2, POTEF, EPDR1, SLC16A14, LIMS1, GPR174, PCDHB3, LRATD2, FAM174B, DENND4C, EMD, HTATIP2, PHLDB2, CACNB4,
TEX15, SKA3, DCN, SLC39A8, POU3F4, GRIA4, FSIP1, FAM169BP, ASH1L, PDCD2, FBXO42, RSL1D1, FST, UBFD1, CCDC125, GLRA4, TBK1, VAV2, RPL14, EAF1, ASCC3, MSANTD4, ALKAL2, GPM6A, KDM4C,
FAM228A, HMGB1, THSD4, ABCC6, ASAH1, CENPU, MRPL35, CENPO, VPS13C, ZNF268, C9orf72, PBX3, CLMP, AMMECR1L, SUPT3H, MIS18BP1, SLC6A15, GGPS1, EBAG9, ADGRL4, PEDS1, SRBD1, CDKN1B, TRIM58, WDR19,
PGR, MINDY2, CD1C, MED23, TIMM22, PIWIL2, CDC14A, LCMT1, KCTD9, KIAA0319, C12orf43, TPK1, PTPRR, AHSA2P, SEC62, BTD, PPP1R14C, SEPTIN6, SETD5, PLK4, ASPH, GNPAT, VPS33B, ATP11C, MRPS16,
CNTNAP3B, TLR6, SPOCK3, SEC63, SON, MTMR4, WDR37, DHFR, TRMT11, ANKRD10, PLEKHM2, ZNF407, MED12L, TMEM14B, SMIM12, MATN2, TMEM259, TSPAN32, DELEC1, LDB3, LAMP1, DNAJA3, RAI14, OPN5, WDR26,
LIMD1, GPER1, NAT16, NECAP2, STC1, ARHGEF7, TDRD3, KLHL14, ZNF74, DCDC2, HPRT1, NECTIN4, SLC12A6, ALG6, DIP2A, ANGPTL1, ANKRD6, MELK, MKRN3, PFKFB4, IL20RB, ZBTB21, SLC31A2, CNIH1, PTN,
SRSF11, ZNF33B, CTCF, ZBTB41, TTN, TNFSF11, GAN, LZTFL1, LILRA6, ATG4A, FTSJ3, UCK1, PARN, CRY2, UPF3B, CXCL14, PIBF1, CCNC, PABIR1, KCNQ1, FOXH1, SCAPER, TRAPPC4, SACK1A, ZNF91,
CD3E, DHFR2, CLEC4E, IL33R, APOLD1, DDX31, RIOK1, CLTRN, FRZB
